Organism: Homo sapiens
Source: KEA3, mentha library
Content: binding partners from mentha

Interacting proteins (63):
APOD, AZGP1, BCL6, BIRC8, CCNC, CDK7, CDK8, CDK9, CLU, COMMD4, CTCF, CUTA, CYRIB, ERC1, FKBP15, GNAQ, GPN1, IGFBP6, LZIC, MASP1, MED1, MED10, MED11, MED12, MED12L,
MED13, MED13L, MED14, MED15, MED16, MED17, MED18, MED19, MED20, MED21, MED22, MED23, MED24, MED26, MED27, MED28, MED29, MED30, MED31, MED4, MED6, MED7, MED8, MED9, MRPS31,
MYCBPAP, MYEF2, NIFK, PIP, PRMT5, RB1CC1, RNPC3, SMARCA4, SRSF7, STK38, SUZ12, WDR77, ZC3H13

Kinase: CDK19 (cyclin dependent kinase 19)
